# clathrin binding

Organism: Homo sapiens
Source: miEAA, miRPathDB GO Molecular function mature

microRNAs (3):
hsa-miR-140-5p, hsa-miR-205-5p, hsa-miR-92a-3p
